Organism: Candida albicans SC5314
Source: Gene Ontology annotations
Aspect: molecular function
Evidence codes: IBA biological aspect of ancestor

Genes annotated directly (1):
- XYL2: enables, IBA

GO term: L-iditol 2-dehydrogenase (NAD+) activity
Catalysis of the reaction: L-iditol + NAD+ = L-sorbose + NADH + H+. Acts on a number of sugar alcohols, including (but not limited to) L-iditol, D-glucitol, D-xylitol, and D-galactitol.
Identifier: GO:0003939
Parent terms: is a alcohol dehydrogenase (NAD+) activity
